Organism: Schizosaccharomyces pombe
Source: Gene Ontology annotations
Aspect: molecular function
Evidence codes: IBA biological aspect of ancestor; IDA direct assay; IEA electronic annotation

Genes annotated directly (3):
- syj1 (inositol-1,4,5-trisphosphate 5-phosphatase 1): enables, IDA PMID:15316017; IBA
- syj2 (inositol-1,4,5-trisphosphate 5-phosphatase 2): enables, IBA
- fig4 (inositol polyphosphate phosphatase): enables, IEA; IBA

GO term: phosphatidylinositol-3,5-bisphosphate 5-phosphatase activity
Catalysis of the reaction: a 1,2-diacyl-sn-glycero-3-phospho-(1D-myo-inositol-3,5-bisphosphate) + H2O = a 1,2-diacyl-sn-glycero-3-phospho-(1D-myo-inositol-3-phosphate) + phosphate.
Identifier: GO:0043813
Synonyms: phosphatidylinositol 3,5-bisphosphate 5-phosphatase activity
Parent terms: is a phosphatidylinositol phosphate 5-phosphatase activity; is a phosphatidylinositol-3,5-bisphosphate phosphatase activity
